Factor: ARID1A (AT-rich interaction domain 1A) (part 3 of 4)
Species: Homo sapiens
Database: GTRD 20.06
Method: at least one ChIP-seq meta-cluster of the factor in the promoter, -1000 to +100 bp from the transcription start site

Bound genes, continued:
HERC1, HERC3, HERC4, HERC5, HERC6, HERPUD1, HES4, HES5, HES6, HEXB, HEXD, HEXIM1, HEXIM2, HEXIM2-AS2, HEY2, HGD, HGH1, HGS, HHAT, HHEX, HHIP, HIBADH, HIBCH, HIC1, HIF1A-AS3,
HIF1AN, HIGD1A, HIGD1AP13, HIKESHI, HILPDA, HILPDA-AS1, HINFP, HINT1, HINT3, HIP1, HIPK2, HIPK3, HIRA, HIRIP3, HISLA, HIST1H3C, HIVEP1, HIVEP3, HK1, HK2, HLA-C, HLA-DMA, HLA-DRB6, HLCS, HLF,
HM13, HM13-AS1, HMCES, HMCN1, HMG20A, HMG20B, HMGA1, HMGA2, HMGB1, HMGB1P50, HMGB2, HMGB3, HMGB3P22, HMGCL, HMGCR, HMGCS1, HMGN1P33, HMGN1P6, HMGN2, HMGN3-AS1, HMGN4, HMGXB3, HMGXB4, HMMR, HMOX2,
HNF1A, HNF1A-AS1, HNMT, HNRNPA1, HNRNPA2B1, HNRNPA3, HNRNPAB, HNRNPC, HNRNPCP10, HNRNPD, HNRNPDL, HNRNPF, HNRNPH1, HNRNPH2, HNRNPH3, HNRNPL, HNRNPLL, HNRNPM, HNRNPR, HNRNPU, HNRNPUL1, HNRNPUL2, HNRNPUL2-BSCL2, HOGA1, HOMER2,
HOMER3, HOMEZ, HOOK1, HOOK2, HOOK3, HOPX, HOXA-AS3, HOXA10, HOXA11-AS, HOXA3, HOXA7, HOXB-AS1, HOXB-AS3, HOXB2, HOXB3, HOXB6, HOXB8, HOXB9, HOXC11, HOXC4, HP, HP1BP3, HPCAL1, HPD, HPF1,
HPN, HPRT1, HPS1, HPS4, HPS5, HPSE, HR, HRAS, HRCT1, HRH1, HROB, HS1BP3, HS1BP3-IT1, HS2ST1, HS6ST1, HS6ST2, hsa-mir-423, HSBP1L1, HSD11B1L, HSD11B2, HSD17B1-AS1, HSD17B12, HSD17B4, HSD52, HSDL1,
HSDL2, HSF1, HSF2, HSH2D, HSP90AA1, HSP90AB1, HSPA13, HSPA14, HSPA1A, HSPA1B, HSPA1L, HSPA4, HSPA4L, HSPA5, HSPA5-DT, HSPA6, HSPA8, HSPA9, HSPB1, HSPB6, HSPG2, HTD2, HTR7, HTRA2, HTT,
HTT-AS, HUS1, HUWE1, HYAL2, HYAL3, HYAL4, HYCC2, HYKK, HYOU1, IARS1, IBA57, IBTK, ICA1, ICAM1, ICE1, ICE2, ICMT, ICMT-DT, ID1, ID2, ID2-AS1, ID3, IDE, IDH1, IDH2,
IDH3A, IDI1, IDNK, IDO1, IDS, IDUA, IER2, IER3, IER5L, IFI27L1, IFI44L, IFI6, IFIH1, IFITM10, IFITM2, IFNAR1, IFNAR2, IFNG-AS1, IFRD1, IFRD2, IFT122, IFT140, IFT172, IFT20, IFT25,
IFT38, IFT43, IFT46, IFT52, IFT56, IFT57, IFT70A, IFT70B, IFT74, IFT74-AS1, IFT80, IFT88, IFTAP, IGDCC4, IGF1R, IGF2BP2, IGF2BP3, IGF2R, IGFBP3, IGFBP6, IGFBP7, IGFLR1, IGHV3-29, IGHVIII-47-1, IGLV3-22,
IGSF3, IGSF5, IGSF9, IK, IKBIP, IKBKB-DT, IKBKE, IKBKG, IKZF2, IKZF4, IKZF5, IL10RA, IL10RB, IL11, IL12A-AS1, IL13, IL13RA1, IL15RA, IL17RB, IL17RC, IL17RD, IL17RE, IL17REL, IL18R1, IL1B,
IL1R1, IL1R2, IL1RN, IL20, IL21R, IL22RA2, IL23A, IL36RN, IL40, IL4I1, IL4R, IL5, IL5RA, IL6, IL6R, IL6ST, IL6ST-DT, ILDR1, ILDR2, ILF2, ILF3, ILF3-DT, ILK, ILKAP, ILRUN,
IMMP1L, IMMT, IMPA1, IMPA2, IMPACT, IMPDH1, IMPDH2, INAFM1, INAVA, INCA1, ING1, ING2, ING2-DT, ING3, ING5, INHA, INKA2, INKA2-AS1, INO80, INO80C, INO80E, INPP4B, INPP5A, INPP5D, INPPL1,
INSIG1, INSIG2, INSL4, INTS1, INTS10, INTS11, INTS12, INTS13, INTS15, INTS2, INTS3, INTS4, INTS5, INTS6, INTS6-AS1, INTS8, INTU, IP6K1, IP6K2, IPCEF1, IPMK, IPO11, IPO13, IPO4, IPO5,
IPO9, IPO9-AS1, IQANK1, IQCC, IQCE, IQCH-AS1, IQCJ, IQCJ-SCHIP1, IQCK, IQCN, IQGAP2, IQSEC1, IQSEC2, IQUB, IRAG1-AS1, IRF2, IRF2-DT, IRF2BP2, IRF2BPL, IRF3, IRF6, IRGQ, IRS1, IRS2, IRX3,
IRX5, IRX6, ISCA1, ISCA2, ISCU, ISG15, ISG20, ISG20L2, ISL2, ISLR2, IST1, ISX, ISY1, ISY1-RAB43, ISYNA1, ITCH, ITFG1, ITFG2, ITFG2-AS1, ITGA10, ITGA3, ITGA5, ITGA6, ITGA7, ITGAE,
ITGAL, ITGAV, ITGB1, ITGB1-DT, ITGB1BP1, ITGB2, ITGB3BP, ITGB4, ITGB5, ITGBL1, ITK, ITM2C, ITPK1, ITPKA, ITPKC, ITPR2, ITPRID2, ITPRIP, IVD, IVL, IVNS1ABP, IWS1, IZUMO4, JADE1, JADE2,
JAG1, JAGN1, JAK1, JAK2, JARID2, JARID2-AS1, JAZF1, JCHAIN, JDP2, JKAMP, JMJD1C, JMJD4, JMJD6, JMJD7, JMJD7-PLA2G4B, JMY, JOSD1, JPH1, JPH2, JPT1, JPX, JRKL, JUN, JUNB, JUND,
JUP, KALRN, KANK1, KANK2, KANK3, KANSL1, KANSL1-AS1, KANSL1L, KANSL2, KANSL3, KARS1, KAT14, KAT2B, KAT5, KAT6A, KAT6B, KAT7, KAT7P1, KAT8, KATNA1, KATNB1, KATNBL1, KATNIP, KAZALD1, KAZALD1-DT,
KAZN, KBTBD11-OT1, KBTBD2, KBTBD3, KBTBD4, KBTBD6, KBTBD6-DT, KBTBD8, KCMF1, KCNA2, KCNAB1, KCNAB2, KCNB1, KCNC1, KCND2, KCNE3, KCNF1, KCNG3, KCNH3, KCNH6, KCNIP2, KCNIP2-AS1, KCNJ13, KCNJ16, KCNJ18,
KCNJ3, KCNJ4, KCNJ5-AS1, KCNK1, KCNK2, KCNK3, KCNQ1, KCNQ1OT1, KCNQ4, KCNT1, KCNU1, KCNV1, KCTD11, KCTD14, KCTD15, KCTD16, KCTD18, KCTD19, KCTD2, KCTD20, KCTD21, KCTD21-AS1, KCTD3, KCTD5, KCTD7,
KCTD9, KDF1, KDM1A, KDM1B, KDM2A, KDM2B, KDM3A, KDM4A, KDM4B, KDM4C, KDM4D, KDM5A, KDM5C, KDM6A, KDM6B, KDM7A, KDM7A-DT, KDM8, KDSR, KEAP1, KGD4, KHDRBS1, KHDRBS3, KHK, KHSRP,
KIAA0040, KIAA0232, KIAA0319, KIAA0319L, KIAA0586, KIAA0753, KIAA1143, KIAA1217, KIAA1549, KIAA1586, KIAA1671, KIAA1958, KIAA2012, KIAA2013, KIDINS220, KIF13A, KIF15, KIF16B, KIF17, KIF18B, KIF1B, KIF1C, KIF21A, KIF22, KIF23,
KIF23-AS1, KIF2C, KIF4A, KIF9, KIFBP, KIFC1, KIFC2, KIFC3, KISS1R, KITLG, KLC1, KLC2, KLC4, KLF10, KLF16, KLF17P2, KLF2, KLF2-DT, KLF3, KLF5, KLF6, KLF7, KLHDC10, KLHDC3, KLHDC4,
KLHDC7A, KLHDC9, KLHL12, KLHL17, KLHL18, KLHL2, KLHL20, KLHL21, KLHL22, KLHL27, KLHL29, KLHL33, KLHL35, KLHL36, KLHL4, KLHL6-AS1, KLK2, KLK6, KLK8, KLK9, KLLN, KLRD1, KLRG1, KLRK1, KMT2A,
KMT2B, KMT2C, KMT2D, KMT5A, KMT5B, KMT5C, KNL1, KNSTRN, KNTC1, KPNA1, KPNA3, KPNA4, KPNA6, KPNA7, KPNB1, KPNB1-DT, KRABD2, KRABD3, KRAS, KRCC1, KRI1, KRIT1, KRR1, KRT10-AS1, KRT13,
KRT15, KRT16, KRT17, KRT18, KRT18P46, KRT18P57, KRT19, KRT2, KRT4, KRT5, KRT7, KRT7-AS, KRT8, KRT80, KRT86, KRT8P12, KRT8P41, KRTAP13-5P, KRTAP2-3, KRTAP2-4, KRTAP20-4, KRTAP3-1, KRTAP3-3, KRTAP4-9, KRTAP5-2,
KRTAP5-AS1, KRTAP9-6, KSR1, KTN1, KTN1-AS1, KXD1, KYAT1, KYAT3, L1CAM, L2HGDH, L3HYPDH, LACC1, LACTB, LACTB2, LACTB2-AS1, LAD1, LAMA1, LAMA2, LAMA3, LAMA4, LAMB1, LAMB3, LAMC1, LAMC3, LAMP1,
LAMTOR1, LAMTOR3, LAMTOR5, LAMTOR5-AS1, LANCL2, LAPTM4A, LARP1, LARP1B, LARP4, LARP4B, LARP4B-DT, LARP7, LAT2, LATS1, LATS2, LBR, LBX2, LCA5L, LCEP1, LCIIAR, LCLAT1, LCMT1-AS1, LCN2, LDAH, LDB1,
LDB2, LDB3, LDHA, LDLR, LDLRAD4, LDOC1, LEF1-AS1, LEKR1, LEMD1, LEMD1-AS1, LEMD2, LEMD3, LENG9, LEO1, LEPR, LEPROT, LEPROTL1, LETM1, LETM1P1, LETM2, LFNG, LGALS8, LGALSL, LGI1, LGI2,
LGMN, LGR4, LHB, LHFPL2, LHFPL5, LHX2, LHX6, LIAS, LIF-AS1, LIFR, LIG1, LIG3, LIG4, LIMA1, LIMCH1, LIMD1, LIMS1, LIN37, LIN52, LIN54, LIN7B, LIN9, LINC00112, LINC00113, LINC00160,
LINC00161, LINC00184, LINC00216, LINC00240, LINC00261, LINC00327, LINC00339, LINC00365, LINC00460, LINC00466, LINC00467, LINC00479, LINC00513, LINC00536, LINC00570, LINC00592, LINC00612, LINC00620, LINC00639, LINC00667, LINC00687, LINC00706, LINC00707, LINC00836, LINC00857,
LINC00862, LINC00877, LINC00881, LINC00885, LINC00886, LINC00901, LINC00910, LINC00933, LINC00940, LINC00941, LINC00957, LINC00960, LINC00964, LINC00972, LINC01011, LINC01016, LINC01089, LINC01091, LINC01093, LINC01108, LINC01111, LINC01115, LINC01116, LINC01126, LINC01128,
LINC01132, LINC01133, LINC01134, LINC01143, LINC01144, LINC01179, LINC01203, LINC01206, LINC01227, LINC01234, LINC01270, LINC01271, LINC01275, LINC01278, LINC01291, LINC01293, LINC01303, LINC01336, LINC01350, LINC01354, LINC01356, LINC01359, LINC01363, LINC01392, LINC01409,
LINC01431, LINC01470, LINC01482, LINC01484, LINC01485, LINC01508, LINC01513, LINC01537, LINC01547, LINC01558, LINC01569, LINC01585, LINC01589, LINC01592, LINC01600, LINC01608, LINC01623, LINC01635, LINC01637, LINC01639, LINC01671, LINC01686, LINC01697, LINC01730, LINC01762,
LINC01767, LINC01775, LINC01776, LINC01778, LINC01781, LINC01787, LINC01816, LINC01823, LINC01844, LINC01884, LINC01895, LINC01910, LINC01914, LINC01925, LINC01943, LINC01968, LINC01970, LINC01978, LINC02015, LINC02026, LINC02028, LINC02098, LINC02112, LINC02130, LINC02209,
LINC02226, LINC02243, LINC02268, LINC02274, LINC02288, LINC02293, LINC02323, LINC02343, LINC02352, LINC02387, LINC02408, LINC02410, LINC02412, LINC02432, LINC02453, LINC02464, LINC02473, LINC02482, LINC02511, LINC02518, LINC02532, LINC02541, LINC02542, LINC02547, LINC02593,
LINC02608, LINC02611, LINC02613, LINC02614, LINC02620, LINC02652, LINC02669, LINC02674, LINC02693, LINC02709, LINC02722, LINC02739, LINC02742, LINC02747, LINC02777, LINC02790, LINC02815, LINC02831, LINC02843, LINC02846, LINC02851, LINC02862, LINC02863, LINC02868, LINC02870,
LINC02872, LINC02884, LINC02889, LINC02901, LINC02950, LINC02971, LINC02983, LINC02984, LINC02985, LINC03007, LINC03009, LINC03011, LINC03013, LINC03033, LINC03052, LINC03064, LINC03107, LINC03122, LINC03143, LINC03146, LIPC-AS1, LIPH, LIPT1, LITAF, LLGL2,
LMAN1, LMAN1L, LMAN2, LMBR1, LMBR1L, LMBRD1, LMCD1, LMF1, LMF2, LMNA, LMNB1, LMNB1-DT, LMNTD2, LMO4, LMO7, LMO7-AS1, LMX1B, LMX1B-DT, LNC-LBCS, LNCATV, LNCOC1, LNP1, LNPEP, LNPK, LNX1,
LNX2, LOC100128770, LOC100129554, LOC100130602, LOC100130612, LOC100130801, LOC100287808, LOC100289230, LOC100419318, LOC100421259, LOC100421622, LOC100422287, LOC100505942, LOC100506235, LOC100507053, LOC100507250, LOC100533631, LOC100533667, LOC100652758, LOC100996437, LOC101926907, LOC101927018, LOC101927259, LOC101927414, LOC101927588,
LOC101927609, LOC101927661, LOC101927687, LOC101927993, LOC101928008, LOC101928053, LOC101928450, LOC101928708, LOC101928782, LOC101928881, LOC101928894, LOC101928994, LOC101929268, LOC101929269, LOC101929270, LOC101929408, LOC101929470, LOC101929494, LOC101929566, LOC101929609, LOC101929657, LOC101929698, LOC101929718, LOC102546299, LOC102723834,
LOC102723878, LOC102724624, LOC102724768, LOC105274304, LOC105369147, LOC105369167, LOC105369728, LOC105369885, LOC105370024, LOC105370047, LOC105370103, LOC105370489, LOC105370532, LOC105370777, LOC105370947, LOC105371062, LOC105371083, LOC105371773, LOC105371956, LOC105372165, LOC105372295, LOC105372430, LOC105372705, LOC105372710, LOC105372988,
LOC105373418, LOC105374041, LOC105374088, LOC105374780, LOC105374796, LOC105375070, LOC105375303, LOC105375483, LOC105375635, LOC105375743, LOC105375992, LOC105376944, LOC105377155, LOC105377329, LOC105378482, LOC105378933, LOC105379109, LOC105379224, LOC107984948, LOC107986163, LOC107986178, LOC107986951, LOC112268136, LOC112268270, LOC122455340,
LOC122526780, LOC124900193, LOC124900229, LOC124900275, LOC124900372, LOC124900375, LOC124900399, LOC124900414, LOC124900425, LOC124900476, LOC124900522, LOC124900561, LOC124900637, LOC124901355, LOC124901990, LOC124902062, LOC124902108, LOC124902439, LOC124902629, LOC124902752, LOC124903031, LOC124903074, LOC124903398, LOC124903420, LOC124903523,
LOC124903629, LOC124903670, LOC124903956, LOC124904154, LOC124904242, LOC124904411, LOC124904478, LOC124904546, LOC124904642, LOC124904686, LOC124904695, LOC124904890, LOC124904917, LOC124905013, LOC124905119, LOC124905134, LOC124906209, LOC124906377, LOC124906551, LOC124906712, LOC124907880, LOC124909383, LOC127814295, LOC283299, LOC284788,
LOC388282, LOC390332, LOC613206, LOC644169, LOC645967, LOC646012, LOC730098, LOC93429, LOC93463, LOLI1, LONP1, LONP2, LONRF1, LOXL1-AS1, LOXL2, LOXL3, LPAR2, LPAR6, LPCAT3, LPGAT1, LPGAT1-AS1, LPIN1, LPIN2, LPP, LPP-AS2,
LPXN, LRATD1, LRATD2, LRBA, LRBA-AS1, LRCH1, LRCH3, LRCH4, LRFN2, LRFN4, LRIG1, LRIG2, LRIG3, LRIG3-DT, LRMDA, LRP10, LRP11, LRP12, LRP1B, LRP2BP, LRP2BP-AS1, LRP3, LRP4-AS1, LRP6, LRPPRC,
LRR1, LRRC1, LRRC14, LRRC2-AS1, LRRC20, LRRC23, LRRC27, LRRC28, LRRC31, LRRC36, LRRC37A3, LRRC37A5P, LRRC37A6P, LRRC42, LRRC46, LRRC49, LRRC56, LRRC61, LRRC7, LRRC74B, LRRC75B, LRRC8A, LRRC8D, LRRC8E, LRRCC1,
LRRFIP1, LRRFIP2, LRRN4, LSG1, LSM11, LSM14A, LSM14B, LSM2, LSM3, LSM4, LSM5, LSM6, LSM7, LSP1, LSR, LSS, LTA4H, LTAP1, LTB4R, LTB4R2, LTBP1, LTBP3, LTBP4, LTBR, LTV1,
LUADT1, LUC7L, LUC7L2, LUC7L3, LUCAT1, LURAP1L-AS1, LUZP1, LY6E, LY6K, LYNX1, LYPD1, LYPD3, LYPD6, LYPD6B, LYPLA1, LYRM1, LYRM4, LYRM9, LYSET, LYSMD1, LYST, LZIC, LZTS3, M1AP, M6PR,
MAB21L3, MAB21L4, MACC1, MACF1, MACO1, MACROD1, MACROD2, MACROH2A1, MAD1L1, MAD2L1, MAD2L1BP, MADCAM1, MADD, MAF1, MAFA, MAFF, MAFG, MAFK, MAG, MAGI1, MAGI3, MAGIX, MAGOH-DT, MAGOHB, MAIP1,
MAK16, MALAT1, MALL, MALRD1, MALT1, MAMDC2, MAML1, MAML3, MAN1A2, MAN1B1, MAN1B1-DT, MAN2C1, MANBAL, MANCR, MANEAL, MANF, MANSC1, MAOA, MAP1LC3B, MAP2K2, MAP2K3, MAP2K4, MAP2K5, MAP2K7, MAP3K1,
MAP3K11, MAP3K12, MAP3K13, MAP3K14, MAP3K2, MAP3K2-DT, MAP3K20, MAP3K21, MAP3K3, MAP3K4, MAP3K6, MAP3K7, MAP3K7CL, MAP3K8, MAP3K9, MAP3K9-DT, MAP4, MAP4K1, MAP4K3, MAP4K3-DT, MAP4K4, MAP7D1, MAP7D3, MAP9, MAPDA,
MAPK10, MAPK13, MAPK1IP1L, MAPK6, MAPK6-DT, MAPK8, MAPK8IP1, MAPK9, MAPK9-DT, MAPKAP1, MAPKAPK3, MAPKAPK5, MAPKAPK5-AS1, MAPRE2, MAPRE3, MAPT-IT1, MARCHF10, MARCHF10-DT, MARCHF2, MARCHF4, MARCHF7, MARF1, MARK1, MARK2, MARK3,
MARS1, MARS2, MARVELD2, MASP2, MAST2, MAST3, MAST4, MAT1A, MAT2A, MAT2B, MATCAP1, MATCAP2, MATN1-AS1, MATN2, MATN3, MATR3, MAVS, MAX, MAZ, MB, MB21D2, MBD1, MBD2, MBD3, MBD3L1,
MBD5, MBD6, MBIP, MBNL1, MBNL1-AS1, MBOAT2, MBOAT7, MBP, MBTD1, MBTPS2, MC1R, MCAM, MCAT, MCC, MCCC1, MCCC2, MCF2L, MCF2L2, MCFD2, MCIDAS, MCL1, MCM3AP, MCM3AP-AS1, MCM4, MCM9,
MCMDC2, MCOLN3, MCPH1, MCPH1-DT, MCRIP1, MCRIP2, MCRS1, MCTS1, MCUR1, MDFI, MDH1B, MDH2, MDK, MDM2, MDM4, MDN1, ME1, MEA1, MEAF6, MEAK7, MECOM, MECP2, MECR, MED1, MED12,
MED12L, MED13, MED13L, MED15, MED18, MED20, MED21, MED22, MED23, MED24, MED26, MED28, MED28-DT, MED29, MED30, MED31, MED4, MED8, MED9, MEDAG, MEF2A, MEF2C, MEF2C-AS1, MEF2D, MEG3,
MEGF6, MEGF8, MEIS1, MEIS2, MEIS3, MELTF-AS1, MEMO1, MEMO1P4, MEPCE, MERTK, MESP1, MET, METAP1D, METAP2, Metazoa_SRP, METRNL, METTL1, METTL13, METTL14, METTL14-DT, METTL15, METTL16, METTL18, METTL21A, METTL22,
METTL23, METTL25, METTL25B, METTL26, METTL3, METTL4, METTL6, METTL8, METTL9, MEX3B, MEX3C, MEX3D, MFAP2, MFAP3, MFAP4, MFAP5, MFF, MFN2, MFNG, MFSD1, MFSD11, MFSD12, MFSD6, MFSD8, MGAT1,
MGAT2, MGAT4A, MGAT5, MGAT5B, MGC27382, MGLL, MGME1, MGP, MGRN1, MGST1, MGST3, MHENCR, MIA3, MIB1, MIB2, MICA, MICAL1, MICAL2, MICAL3, MICALL1, MICALL2, MICB, MICOS10, MICOS10-DT, MICU2,
MID1, MID1IP1, MIDEAS, MIDN, MIEF2, MIEN1, MIER2, MIF, MIGA2, MIIP, MILIP, MIMS1, MIMS2, MINDY1, MINDY2, MINDY2-DT, MINK1, MIOS, MIOX, MIR100HG, MIR103B2, MIR1208, MIR1252, MIR1273C, MIR1288,
MIR1302-3, MIR1302-4, MIR148A, MIR149, MIR152, MIR1538, MIR181C, MIR181D, MIR187, MIR1915, MIR1915HG, MIR193BHG, MIR200CHG, MIR203A, MIR205HG, MIR210, MIR210HG, MIR211, MIR2113HG, MIR22HG, MIR23A, MIR27A, MIR2909, MIR298, MIR30A,
MIR3119-2, MIR3141, MIR3143, MIR3165, MIR3178, MIR3180-4, MIR3181, MIR3188, MIR3189, MIR3190, MIR3195, MIR320A, MIR320C1, MIR34AHG, MIR3611, MIR3613, MIR3622B, MIR3646, MIR365BHG, MIR3661, MIR3667, MIR3678, MIR3681HG, MIR3686, MIR374A,
MIR378D2HG, MIR3912, MIR3913-1, MIR3922, MIR3926-1, MIR3926-2, MIR3935, MIR3936, MIR3936HG, MIR3973, MIR4251, MIR4256, MIR4258, MIR4259, MIR4279, MIR4293, MIR4328, MIR4422, MIR4422HG, MIR4434, MIR4435-1, MIR4435-2HG, MIR4439, MIR4440, MIR4449,
MIR4453HG, MIR4458HG, MIR4477A, MIR4479, MIR4483, MIR4492, MIR4495, MIR4505, MIR4507, MIR4512, MIR4513, MIR4515, MIR4521, MIR4522, MIR4530, MIR4538, MIR4539, MIR4656, MIR4661, MIR4664, MIR4669, MIR4685, MIR4727, MIR4754, MIR4757,
MIR4799, MIR490, MIR4999, MIR5087, MIR5089, MIR5093, MIR5188, MIR545, MIR548AW, MIR548AX, MIR548F2, MIR550A2, MIR5588, MIR563, MIR5684, MIR5696, MIR5700, MIR5707, MIR574, MIR578, MIR5787, MIR583, MIR584, MIR587, MIR589,
MIR6070, MIR6089, MIR615, MIR616, MIR623, MIR635, MIR638, MIR6503, MIR6509, MIR6514, MIR6715A, MIR6715B, MIR6775, MIR6781, MIR6782, MIR6784, MIR6790, MIR6811, MIR6821, MIR6853, MIR6888, MIR7155, MIR759, MIR760, MIR7845,
MIR7849, MIR7976, MIR9-1HG, MIR9-3HG, MIR924HG, MIR933, MIR99AHG, MIRLET7I, MIRLET7IHG, MIS12, MIS18BP1, MISFA, MISO1, MITD1, MITF, MIX23, MKKS, MKLN1, MKLN1-AS, MKNK2, MKRN2, MKS1, MLEC, MLF2, MLH1,
MLLT1, MLLT10, MLLT3, MLLT6, MLPH, MLST8, MLX, MLXIP, MMAB, MMADHC-DT, MME, MMP13, MMP15, MMP19, MMP24OS, MMP3, MMP7, MMS19, MMS22L, MNAT1, MND1, MNMIP1, MNT, MOAP1, MOB1A,
MOB3A, MOBP, MOCS1, MOCS2, MOCS2-DT, MOGAT2, MOK, MON1A, MON2, MORC2, MORC3, MORC4, MORF4L1, MORN5, MOSPD3, MOV10, MOV10L1, MPC1, MPC2, MPDU1, MPDU1-AS1, MPDZ, MPHOSPH10, MPHOSPH10P1, MPHOSPH6,
MPHOSPH9, MPIG6B, MPLKIP, MPND, MPP1, MPP3, MPP4, MPPE1, MPPED2, MPRIP, MPV17, MPV17L2, MPZL1, MPZL2, MRAS, MRFAP1, MRFAP1L1, MRFAP1L2, MRGBP, MRM3, MRNIP, MRNIP-DT, MROH1, MROH6, MROH8,
MROH9, MRPL10, MRPL11, MRPL12, MRPL13, MRPL14, MRPL15, MRPL18, MRPL2, MRPL20, MRPL20-AS1, MRPL22, MRPL27, MRPL30, MRPL36, MRPL37, MRPL38, MRPL39, MRPL4, MRPL40, MRPL41, MRPL43, MRPL44, MRPL45, MRPL46,
MRPL49, MRPL51, MRPL52, MRPL54, MRPL55, MRPL57, MRPL58, MRPL9, MRPS10, MRPS12, MRPS15, MRPS16, MRPS18B, MRPS18C, MRPS2, MRPS22, MRPS24, MRPS27, MRPS28, MRPS30, MRPS30-DT, MRPS31, MRPS31P5, MRPS34, MRPS35,
MRPS5, MRPS9-AS1, MRRF, MRS2, MRTFA, MRTFB, MRTO4, MSANTD3, MSH3, MSH6, MSI2, MSL1, MSL2, MSL3P1, MSLN, MSMO1, MST1, MST1L, MSTO1, MT-CO1, MT-CO2, MT-CO3, MT-ND1, MT-ND2, MT-ND3,
MT-ND4, MT-ND4L, MT-ND5, MT-ND6, MT-RNR1, MT-TA, MT-TC, MT-TD, MT-TE, MT-TF, MT-TG, MT-TI, MT-TL1, MT-TM, MT-TN, MT-TP, MT-TQ, MT-TR, MT-TT, MT-TW, MT-TY, MT1F, MT2A, MTA1, MTA1-DT,
MTA2, MTA3, MTAP, MTARC1, MTARC2, MTBP, MTCH1, MTCH2, MTCL2, MTCO3P12, MTCP1, MTDH, MTERF2, MTERF3, MTERF4, MTF2, MTFMT, MTFP1, MTFR1, MTG1, MTG2, MTHFD1, MTHFD1L, MTHFD2, MTHFD2L,
MTHFR, MTHFS, MTHFSD, MTIF2, MTM1, MTMR10, MTMR11, MTMR14, MTMR2, MTMR3, MTMR4, MTMR9, MTNAP1, MTND3P13, MTND4LP24, MTND6P5, MTO1, MTPAP, MTR, MTRES1, MTREX, MTRF1, MTRF1L, MTRFR, MTRR,
MTSS1, MTSS2, MTTP, MTUS1, MTUS1-DT, MTX1, MTX2, MUC12-AS1, MUC3A, MUC6, MUCL1, MUS81, MVB12A, MVB12B, MVD, MVK, MX2, MXD1, MXD4, MXI1, MXRA7, MYADM, MYBL2, MYBPC1, MYCBP2,
MYCNUT, MYD88, MYEF2, MYEOV, MYH10, MYH2, MYH9, MYH9-DT, MYL11, MYL12-AS1, MYL12A, MYL12B, MYL5, MYL6, MYL6B, MYL6B-AS1, MYLK, MYNN, MYO10, MYO15B, MYO16, MYO18A, MYO18B, MYO19, MYO1A,
MYO1B, MYO1F, MYO5A, MYO5B, MYO5C, MYO6, MYO9A-AS1, MYOF, MYOM2, MYORG, MYPN, MYPOP, MYRF, MYRIP, MYZAP, MZF1, MZT2A, MZT2B, N4BP2, N4BP3, NAA15, NAA16, NAA20, NAA25, NAA30,
NAA35, NAA38, NAA40, NAA50, NAA50P2, NAA60, NAA80, NAAA, NAALADL2, NAB1, NAB2, NABP1, NABP2, NACA4P, NACC2, NADK, NADSYN1, NAE1, NAGK, NAGLU, NAGPA, NAIF1, NAMPT, NAMPT-AS1, NANOS3,
NANS, NAP1L1, NAPA, NAPG, NARF, NARF-AS2, NAT1, NAT10, NAT9, NAV2, NAV2-AS3, NAV3, NAXE, NBAS, NBEA, NBEAL1, NBEAL2, NBN, NBPF1, NBPF12, NBPF19, NBPF3, NBR1, NCAM1, NCAM2,
NCAPD2, NCAPG, NCAPG2, NCAPH, NCAPH2, NCBP1, NCBP3, NCEH1, NCF2, NCF4, NCF4-AS1, NCKIPSD, NCOA1, NCOA2, NCOA3, NCOA4, NCOA5, NCOA6, NCOA7, NCOA7-AS1, NCOR1, NCOR2, NCR3LG1, NCSTN, NDC1,
NDC80, NDE1, NDFIP2, NDFIP2-AS1, NDP, NDRG1, NDRG2, NDST1, NDST2, NDST4, NDUFA10, NDUFA11, NDUFA12, NDUFA2, NDUFA3, NDUFA6, NDUFA6-DT, NDUFA8, NDUFAF1, NDUFAF3, NDUFAF4, NDUFAF5, NDUFAF6, NDUFAF8, NDUFB10,
NDUFB2, NDUFB2-AS1, NDUFB3, NDUFB6, NDUFB7, NDUFB8P1, NDUFB9, NDUFC1, NDUFC2, NDUFC2-KCTD14, NDUFS1, NDUFS3, NDUFS4, NDUFS6, NDUFS7, NDUFS8, NDUFV1-DT, NDUFV2, NDUFV2-AS1, NDUFV3, NEAT1, NEB, NEBL, NECAP1P2, NECAP2,
NECTIN2, NECTIN3, NECTIN4, NEDD4, NEDD4L, NEDD8, NEDD8-MDP1, NEDD9, NEK1, NEK10, NEK11, NEK3, NEK4, NEK5, NEK6, NEK7, NEK8, NELFA, NELFB, NELFCD, NELFE, NELL2, NEMF, NEMP1, NEMP2,
NEMP2-DT, NENF, NET1, NEU1, NEURL1, NEURL1-AS1, NEURL2, NEURL3, NEXN-AS1, NF1, NF2, NFASC, NFAT5, NFATC2, NFATC2IP, NFATC4, NFE2, NFE2L1, NFE2L2, NFIB, NFIC, NFIL3, NFIX, NFKB2, NFKBIA,
NFKBIB, NFKBID, NFKBIZ, NFU1, NFX1, NFXL1, NFYA, NFYB, NFYC, NGDN, NGEF, NGLY1, NHEJ1, NHERF2, NHLRC1, NHLRC4, NHP2, NHSL1, NIBAN2, NICN1, NIF3L1, NIFK, NIFK-AS1, NIM1K, NINJ2,
NINL, NIP7, NIPA1, NIPAL2, NIPBL, NIPSNAP1, NIPSNAP2, NIPSNAP3A, NISCH, NKAIN4, NKAP, NKILA, NKIRAS1, NKIRAS2, NKPD1, NKRF, NLE1, NLGN1, NLGN2, NLK, NLRC5, NLRP10, NLRP2, NLRX1, NMD3,
NME1, NME1-NME2, NME6, NME7, NME9, NMNAT1, NMNAT3, NMRAL1, NMRK1, NMRK2, NMT1, NNMT, NOAZFP, NOC2L, NOC4L, NOCT, NOD1, NOL10, NOL11, NOL12, NOL3, NOL4L, NOL7, NOL8, NONO,
NOP16, NOP53, NOP56, NOP58, NORAD, NOS1AP, NOS3, NOSIP, NOSTRIN, NOTUM, NOX5, NOXA1, NOXO1, NPAS1, NPAT, NPC1, NPC2, NPEPPS, NPHP3, NPHP3-AS1, NPIPB8, NPLOC4, NPM1, NPNT, NPPB,
NPRL3, NPTN, NPTXR, NPW, NQO1, NQO1-DT, NQO2, NQO2-AS1, NR1D1, NR1D2, NR1H2, NR1H3, NR1H4, NR2C1, NR2C2, NR2E3, NR2F1, NR2F1-AS1, NR2F2, NR2F6, NR3C2, NR4A1, NR4A2, NR4A3, NRARP,
NRAS, NRBF2, NRBP1, NRBP2, NRCAM, NREP, NREP-AS1, NRIP3-DT, NRK, NRL, NRM, NRN1L, NRP1, NRP2, NRSN2, NRSN2-AS1, NRXN1, NRXN2, NRXN3, NSD2, NSD3, NSFL1C, NSMAF, NSMCE1, NSMCE1-DT,
NSMCE2, NSMF, NSRP1, NSUN2, NSUN6, NT5C, NT5C3A, NT5C3B, NT5DC3, NTAN1, NTAQ1, NTM-AS3, NTMT1, NTN4, NTPCR, NUAK1, NUBP1, NUBP2, NUBPL, NUCB2, NUCLEOLIN, NUDC, NUDCD1, NUDCD2, NUDCD3,
NUDT12, NUDT16-DT, NUDT16L1, NUDT18, NUDT22, NUDT3, NUDT7, NUDT8, NUF2, NUFIP1, NUFIP2, NUMA1, NUMBL, NUP107, NUP160, NUP188, NUP205, NUP210L, NUP214, NUP37, NUP43, NUP50, NUP50-DT, NUP54, NUP58,
NUP62, NUP85, NUP98, NUS1, NUTF2, NUTM2B-AS1, NVL, NWD1, NXF1, NXN, NXNL2, NXPE3, NXT2, OARD1, OAS1, OASL, OASL2P, OAT, OAZ1, OAZ2, OAZ3, OBSCN, OBSL1, OCIAD1, OCLN,
ODAD1, ODAD4, ODAM, ODAPH, ODF2L, ODR4, OFD1, OGA, OGDHL, OGFOD1, OGFOD3, OIP5-AS1, OLA1, OLFM2, OLFML1, OLFML3, OLMALINC, OLR1, OMA1, OMD, OPA1, OR10J6P, OR2F2, OR2I1, OR51A2,
OR5AN1, OR7A5, OR7E14P, ORAI1, ORAI2, ORAI3, ORC2, ORC6, ORM2, ORMDL1, ORMDL2, ORMDL3, OSBP, OSBPL10, OSBPL11, OSBPL1A, OSBPL3, OSBPL6, OSBPL8, OSBPL9, OSCAR, OSCP1, OSER1, OSER1-DT, OSGEP,
OSGIN2, OSMR, OSR2, OST4, OSTC, OSTF1, OTOR, OTUB1, OTUD1, OTUD3, OTUD4, OTUD5, OTX1, OVGP1, OVOL1, OVOL1-AS1, OVOL2, OVOS2P, OXA1L, OXCT1, OXR1, OXSM, P2RX4, P2RX7, P2RY2,
P2RY6, P3H1, P3H2, P3H2-AS1, P4HA1, P4HA2, P4HB, P4HTM, PA2G4, PAAF1, PABIR1, PABPC1, PABPC4L, PABPN1, PACC1, PACRG, PACRG-AS1, PACRG-AS3, PACRGL, PACS1, PACS2, PACSIN1, PACSIN2, PACSIN3, PAEP,
PAFAH1B1, PAFAH1B2, PAFAH2, PAH, PAICS, PAIP1, PAIP2, PAIP2B, PAK1, PAK2, PAK4, PALD1, PALLD, PALM2, PALM2AKAP2, PALMD, PALS1, PAM, PAM16, PAMR1, PAN2, PAN3, PANK2, PANK3, PAOX,
PAPLN, PAPOLA, PAPSS1, PAQR3, PAQR9-AS1, PARD3, PARD6A, PARD6B, PARK7, PARL, PARN, PARP12, PARP14, PARP16, PARP2, PARP6, PARP9, PARPBP, PART1, PARVA, PASK, PATJ, PATL1, PATL1-DT, PATL2,
PATZ1, PAWR, PAWRP1, PAXBP1, PAXBP1-AS1, PAXIP1, PAXIP1-DT, PBK, PBLD, PBRM1, PBX1, PBX2, PBXIP1, PC, PCAT7, PCBD1, PCBD2, PCBP1, PCBP1-AS1, PCBP2, PCBP3, PCCB, PCDH1, PCDH9-AS2, PCED1B-AS1,
PCGF1, PCGF2, PCGF3, PCGF3-AS1, PCGF6, PCID2, PCIF1, PCK2, PCLAF, PCLO, PCM1, PCMT1, PCMTD2, PCNA, PCNP, PCNT, PCNX2, PCNX4, PCNX4-DT, PCSK4, PCSK6, PCSK7, PCTP, PCYOX1, PCYT1A,
PCYT2, PDAP1, PDCD11, PDCD1LG2, PDCD2, PDCD2L, PDCD6, PDCD6IP, PDCD6IPP1, PDCD6IPP2, PDCL, PDCL3, PDE2A, PDE3B, PDE4A, PDE4B, PDE4C, PDE4D, PDE4DIP, PDE5A, PDE6D, PDE7A, PDE7B, PDE8A, PDGFB,
PDGFC, PDGFRB, PDHA1, PDHA1P1, PDHX, PDIA3, PDIA4, PDIA6, PDK1, PDK4, PDLIM1, PDLIM2, PDLIM4, PDLIM5, PDLIM7, PDP1, PDP2, PDPK1, PDPR, PDSS1, PDXDC1, PDXDC2P, PDXDC2P-NPIPB14P, PDZD11, PDZD2,
PDZD7, PDZD8, PDZD9, PDZK1, PDZK1IP1, PEAK1, PEBP1, PECR, PEDS1, PEDS1-UBE2V1, PEF1, PELI1, PELP1, PELP1-DT, PEMT, PER1, PER2, PERM1, PERP, PET100, PET117, PEX1, PEX10, PEX11A, PEX11B,
PEX11G, PEX13, PEX14, PEX16, PEX19, PEX2, PEX3, PEX7, PFDN1, PFDN4, PFDN5, PFDN6, PFKL, PFKM, PFN1, PFN2, PFN4, PGAM1P5, PGAM5, PGAP1, PGAP2, PGAP3, PGAP6, PGBD1, PGBD2,
PGBD5, PGC, PGCKA1, PGD, PGGHG, PGK1, PGLS, PGLS-DT, PGLYRP2, PGM1, PGM3, PGP, PGR, PGRMC2, PGS1, PHACTR1, PHACTR2, PHACTR4, PHAF1, PHC1, PHC2, PHETA2, PHF1, PHF12, PHF13,
PHF14, PHF2, PHF20, PHF20L1, PHF23, PHF5A, PHF7, PHF8, PHIP, PHKB, PHLDA2, PHLDA3, PHLDB1, PHLDB2, PHLPP1, PHLPP2, PHOSPHO2, PHPT1, PHRF1, PHTF1, PHYH, PHYHIP, PHYKPL, PI3, PI4K2A,
PI4K2B, PI4KA, PI4KB, PIAS3, PIAS4, PICALM, PICART1, PIDD1, PIERCE1, PIF1, PIGB, PIGBOS1, PIGC, PIGF, PIGG, PIGK, PIGL, PIGN, PIGO, PIGO-AS1, PIGP, PIGQ, PIGT, PIGU, PIGV,
PIGW, PIGX, PIH1D1, PIK3AP1, PIK3C2A, PIK3C2G, PIK3CB, PIK3CD, PIK3CD-AS2, PIK3R1, PIK3R3, PIKFYVE, PIM1, PIM3, PIMREG, PINX1, PIP4K2B, PIP4K2C, PIP4P1, PIP5K1A, PIP5K1B, PIPOX, PIR, PISD, PITHD1,
PITPNA, PITPNB, PITPNM1, PITPNM2, PITX1, PITX1-AS1, PIWIL2, PIWIL4, PJA2, PJVK, PKD1L2, PKD1P6, PKD2, PKD2L2, PKDCC, PKHD1L1, PKIA, PKIB, PKIG, PKM, PKMYT1, PKN1, PKN2-AS1, PKN3, PKNOX1,
PKP1, PKP2, PKP3, PKP4, PKP4-AS1, PLA2G12A, PLA2G2A, PLA2G4B, PLA2G4C, PLA2G4E-AS1, PLA2G6, PLA2G7, PLAA, PLAAT1, PLAC8, PLAGL1, PLAT, PLAU, PLAUR, PLBD2, PLCB4, PLCD1, PLCD3, PLCD4, PLCG1,
PLCXD1, PLCXD2, PLD1, PLD3, PLEC, PLEKHA1, PLEKHA2, PLEKHA3, PLEKHA4, PLEKHA5, PLEKHA7, PLEKHA8, PLEKHB1, PLEKHF2, PLEKHG1, PLEKHG2, PLEKHG3, PLEKHG4, PLEKHG7, PLEKHH2, PLEKHH3, PLEKHJ1, PLEKHM1, PLEKHM2, PLEKHM3,
PLEKHN1, PLEKHO1, PLEKHO2, PLEKHS1, PLGRKT, PLK2, PLK3, PLK4, PLLP, PLOD2, PLOD3, PLPP1, PLPP3, PLPP4, PLPP5, PLS1, PLS3, PLSCR2, PLSCR4, PLXDC1, PLXNA4, PLXNB1, PLXNB2, PMEL, PMEPA1,
PMM1, PMPCA, PMS1, PMS2, PMS2P3, PMS2P4, PMVK, PNKD, PNKP, PNLIPRP1, PNLIPRP3, PNMA2, PNMT, PNO1, PNP, PNPLA2, PNPLA3, PNPLA6, PNPLA7, PNPLA8, PNRC1, PNRC2, POC1A, POC1B-GALNT4, POFUT1,
POFUT2, POFUT3, POGK, POGLUT1, POLA1, POLA2, POLD1, POLDIP2, POLDIP3, POLE2, POLE3, POLE4, POLG, POLG-DT, POLG2, POLI, POLK, POLL, POLN, POLQ, POLR1A, POLR1B, POLR1C, POLR1F, POLR1G,
POLR2B, POLR2C, POLR2D, POLR2H, POLR2I, POLR2J4, POLR2L, POLR2M, POLR3A, POLR3B, POLR3C, POLR3D, POLR3F, POLR3H, POLR3K, POM121, POM121C, POMGNT2, POMP, POMT1, POMT2, PON2, POP5, POP7, POR,
POT1, POU1F1, POU2AF1, POU2F3, POU3F2, POU6F1, PPA2, PPAN, PPARA, PPARD, PPAT, PPCDC, PPDPF, PPEF1, PPFIA1, PPFIA2-AS2, PPFIA3, PPFIBP1, PPFIBP2, PPHLN1, PPIA, PPIB, PPIC, PPID, PPIL3,
PPIL4, PPIP5K2, PPM1A, PPM1B, PPM1D, PPM1G, PPM1L, PPM1N, PPME1, PPP1CA, PPP1CB, PPP1R10, PPP1R11, PPP1R12A, PPP1R12A-AS1, PPP1R12C, PPP1R13B, PPP1R13L, PPP1R14B, PPP1R14B-AS1, PPP1R15A, PPP1R15B, PPP1R16A, PPP1R2, PPP1R35,
PPP1R35-AS1, PPP1R37, PPP1R3C, PPP1R3D, PPP1R3F, PPP1R42, PPP1R7, PPP1R8, PPP1R9A, PPP2CA, PPP2CB, PPP2R1B, PPP2R2A, PPP2R2D, PPP2R3B, PPP2R5B, PPP2R5C, PPP2R5E, PPP3CA, PPP3CA-DT, PPP3CB-AS1, PPP3R1, PPP4R1, PPP4R3A, PPP4R3B,
PPP4R3B-DT, PPP5C, PPP5D1P, PPP6C, PPP6R1, PPP6R2, PPP6R3, PPRC1, PPT2, PPT2-EGFL8, PPTC7, PRADC1, PRAG1, PRAME, PRANCR, PRCD, PRCP, PRDM1, PRDM10, PRDM10-DT, PRDM11, PRDM15, PRDM2, PRDX1, PRDX5,
PREB, PRECSIT, PRELID3A, PREP, PREPL, PREX1, PREX2, PRH1, PRH1-PRR4, PRICKLE2-AS3, PRICKLE3, PRICKLE4, PRIM2, PRKAB1, PRKAB1-AS1, PRKAB2, PRKACA, PRKACB, PRKAG2, PRKAG3, PRKAR1A, PRKAR2A, PRKAR2A-AS1, PRKAR2B, PRKCD,
PRKCE, PRKCH, PRKCH-AS2, PRKD2, PRKDC, PRKG1-AS1, PRKN, PRKRA, PRKRIP1, PRLR, PRMT1, PRMT2, PRMT7, PRMT9, PRNP, PROCA1, PROCR, PROM2, PRORSD1P, PROSER1, PROSER2, PROSER2-AS1, PROSER3, PRP4K, PRPF19,
PRPF3, PRPF31, PRPF39, PRPF40A, PRPF40B, PRPSAP1, PRPSAP2, PRR11, PRR12, PRR14L, PRR15L, PRR16, PRR18, PRR3, PRR4, PRR5, PRR5-ARHGAP8, PRR7, PRR9, PRRC1, PRRC2A, PRRC2B, PRRC2C, PRRG2, PRRG4,
PRRT1, PRRT1B, PRRT2, PRRT3-AS1, PRSS22, PRSS23, PRSS27, PRSS8, PRUNE1, PRUNE2, PRXL2A, PSAP, PSCA, PSD2-AS1, PSD3, PSD3-AS1, PSD4, PSEN1, PSEN2, PSENEN, PSIP1, PSKH2, PSMA1, PSMA3-AS1, PSMA4,
PSMA5, PSMA6, PSMA7, PSMB4, PSMB5, PSMB6, PSMB7, PSMC1, PSMC3, PSMC5, PSMD1, PSMD10, PSMD11, PSMD12, PSMD14, PSMD14-DT, PSMD2, PSMD3, PSMD5, PSMD7-DT, PSMD8, PSMD9, PSME1, PSME2, PSME2P4,
PSME3, PSME3IP1, PSME4, PSMF1, PSMG2, PSMG3, PSMG3-AS1, PSMG4, PSORS1C1, PSPC1, PSPH, PSRC1, PSTK, PSTPIP2, PTAFR, PTAR1, PTBP1, PTBP3, PTCD3, PTCH1, PTDSS1, PTDSS2, PTEN, PTGER2, PTGES2,
PTGES2-DT, PTGES3, PTGFR, PTGR2, PTGR3, PTGS2, PTH2R, PTK2, PTMA, PTOV1, PTOV1-AS1, PTP4A1, PTPA, PTPDC1, PTPN1, PTPN11, PTPN12, PTPN13, PTPN14, PTPN18, PTPN2, PTPN21, PTPN22, PTPN23, PTPN23-DT,
PTPN4, PTPRA, PTPRB, PTPRE, PTPRG, PTPRH, PTPRK, PTPRM, PTPRR, PTRHD1, PTX3, PUF60, PUM1, PUM2, PUM3, PURA, PURB, PURG, PURPL, PUS1, PUS10, PUS7, PUSL1, PVR, PVT1
